Compound: LYP-IN-1
Species: Homo sapiens
Database: Probes & Drugs

Targets (18):
- PTPRG (protein tyrosine phosphatase receptor type G): biochemical pActivity 4.82
- PTPRC (protein tyrosine phosphatase receptor type C): biochemical pActivity 4.92
- PTPN11 (protein tyrosine phosphatase non-receptor type 11): biochemical pActivity 5.88
- PTPN22 (protein tyrosine phosphatase non-receptor type 22): biochemical pActivity 6.68
- PTPN3 (protein tyrosine phosphatase non-receptor type 3): biochemical pActivity 4.89
- PTPRB (protein tyrosine phosphatase receptor type B): biochemical pActivity 4.92
- PTPN7 (protein tyrosine phosphatase non-receptor type 7): biochemical pActivity 4.82
- PTPN2 (protein tyrosine phosphatase non-receptor type 2): biochemical pActivity 4.62
- PTPN1 (protein tyrosine phosphatase non-receptor type 1): biochemical pActivity 5.48
- PTPN6 (protein tyrosine phosphatase non-receptor type 6): biochemical pActivity 5.3
- PTPN12 (protein tyrosine phosphatase non-receptor type 12): biochemical pActivity 5.62
- DUSP15 (dual specificity phosphatase 15): biochemical pActivity 5.34
- PTPN9 (protein tyrosine phosphatase non-receptor type 9): biochemical pActivity 5.52
- PTPRM (protein tyrosine phosphatase receptor type M): biochemical pActivity 4.92
- DUSP23 (dual specificity phosphatase 23): biochemical pActivity 5.24
- PTPN13 (protein tyrosine phosphatase non-receptor type 13): biochemical pActivity 5.54
- DUSP3 (dual specificity phosphatase 3): biochemical pActivity 4.85
- ACP1 (acid phosphatase 1): biochemical pActivity 5.16
